FGR (FGR proto-oncogene, Src family tyrosine kinase)
Homo sapiens, PTMsigDB

Category: kinase substrate sites from in vitro kinase-to-phosphosite screens

Substrates and sites (81):
- ACBD3 (acyl-CoA binding domain containing 3): Y492
- ACP1 (acid phosphatase 1): Y132; Y143
- ACTN1 (actinin alpha 1): Y511
- ADD3 (adducin 3): Y389
- ANP32A (acidic nuclear phosphoprotein 32 family member A): Y148
- ARHGEF10 (Rho guanine nucleotide exchange factor 10): Y1244
- ATP2B1 (ATPase plasma membrane Ca2+ transporting 1): Y1093
- BAIAP2L1 (BAR/IMD domain containing adaptor protein 2 like 1): Y380
- CCDC124 (coiled-coil domain containing 124): Y38
- CCDC86 (coiled-coil domain containing 86): Y109
- CDC123 (cell division cycle 123): Y301
- CDK11B (cyclin dependent kinase 11B): Y449
- CDK13 (cyclin dependent kinase 13): Y399
- COPA (coat protein complex I subunit alpha): Y249; Y579
- CPSF6 (cleavage and polyadenylation specific factor 6): Y317
- CTTN (cortactin): Y141
- DBN1 (drebrin 1): Y163
- DCAF13 (DDB1 and CUL4 associated factor 13): Y401
- DDX20 (DEAD-box helicase 20): Y756
- DNAJC21 (DnaJ heat shock protein family (Hsp40) member C21): Y81
- DNAJC8 (DnaJ heat shock protein family (Hsp40) member C8): Y24
- DSTN (destrin, actin depolymerizing factor): Y82; Y85
- EIF2S1 (eukaryotic translation initiation factor 2 subunit alpha): Y150
- ERP29 (endoplasmic reticulum protein 29): Y66
- EWSR1 (EWS RNA binding protein 1): Y222
- FASN (fatty acid synthase): Y2454
- FER (FER tyrosine kinase): Y402
- FGR (FGR proto-oncogene, Src family tyrosine kinase): Y34; Y180; Y208; Y523
- FLNA (filamin A): Y1632
- G6PD (glucose-6-phosphate dehydrogenase): Y112
- GSR (glutathione-disulfide reductase): Y289
- HNRNPA2B1 (heterogeneous nuclear ribonucleoprotein A2/B1): Y347
- HNRNPA3 (heterogeneous nuclear ribonucleoprotein A3): Y338
- HNRNPH1 (heterogeneous nuclear ribonucleoprotein H1): Y276
- HNRNPLL (heterogeneous nuclear ribonucleoprotein L like): Y34
- HNRNPM (heterogeneous nuclear ribonucleoprotein M): Y64
- HNRNPR (heterogeneous nuclear ribonucleoprotein R): Y431
- HNRNPUL1 (heterogeneous nuclear ribonucleoprotein U like 1): Y68
- INPPL1 (inositol polyphosphate phosphatase like 1): Y1135
- LMNA (lamin A/C): Y211
- LPP (LIM domain containing preferred translocation partner in lipoma): Y317
- LYSMD2 (LysM domain containing 2): Y117
- MAPRE1 (microtubule associated protein RP/EB family member 1): Y268
- MCM5 (minichromosome maintenance complex component 5): Y11
- NAXE (NAD(P)HX epimerase): Y152
- NIBAN1 (niban apoptosis regulator 1): Y132
- NUCLEOLIN (nucleolin multifunctional protein): Y462
- PABPC1 (poly(A) binding protein cytoplasmic 1): Y291; Y297
- PAWR (pro-apoptotic WT1 regulator): Y177
- PGRMC1 (progesterone receptor membrane component 1): Y180
- PHPT1 (phosphohistidine phosphatase 1): Y125
- PPFIBP1 (PPFIB scaffold protein 1): Y798
- PPP5C (protein phosphatase 5 catalytic subunit): Y313
- PSMB5 (proteasome 20S subunit beta 5): Y133
- PTK2 (protein tyrosine kinase 2): Y407
- PWP1 (PWP1 homolog, endonuclein): Y95
- PXN (paxillin): Y88
- RANBP3 (RAN binding protein 3): Y47
- RBM17 (RNA binding motif protein 17): Y194
- RBM3 (RNA binding motif protein 3): Y125; Y127; Y129
- RIPK1 (receptor interacting serine/threonine kinase 1): Y341
- RNPS1 (RNA binding protein with serine rich domain 1): Y168
- RPL13A (ribosomal protein L13a): Y71
- RPL18A (ribosomal protein L18a): Y63
- RPL30 (ribosomal protein L30): Y74
- RPL4 (ribosomal protein L4): Y264
- RRM1 (ribonucleotide reductase catalytic subunit M1): Y232
- SEC16A (SEC16 homolog A, endoplasmic reticulum export factor): Y1161
- SLC7A6OS (solute carrier family 7 member 6 opposite strand): Y300
- SMC3 (structural maintenance of chromosomes 3): Y228
- SNUPN (snurportin 1): Y334
- SPTBN1 (spectrin beta, non-erythrocytic 1): Y777
- SPTLC2 (serine palmitoyltransferase long chain base subunit 2): Y557
- SRSF9 (serine and arginine rich splicing factor 9): Y214; Y221
- TJP1 (tight junction protein 1): Y830
- TLN1 (talin 1): Y127
- TSC22D2 (TSC22 domain family member 2): Y57
- TXNRD1 (thioredoxin reductase 1): Y277
- USO1 (USO1 vesicle transport factor): Y655
- WDR44 (WD repeat domain 44): Y11
- YTHDF2 (YTH N6-methyladenosine RNA binding protein F2): Y37; Y560
